Organism: Saccharomyces cerevisiae S288C
Source: Gene Ontology annotations
Aspect: cellular component
Evidence codes: IPI physical interaction

Genes annotated directly (8):
- BNI5 (Bni5p): part of, IPI PMID:12058072
- CDC10 (septin CDC10): part of, IPI PMID:12058072
- CDC11 (septin CDC11): part of, IPI PMID:12058072
- CDC12 (septin CDC12): part of, IPI PMID:12058072
- CDC3 (septin CDC3): part of, IPI PMID:12058072
- GIN4: part of, IPI PMID:12058072
- NAP1 (histone chaperone NAP1): part of, IPI PMID:12058072
- SHS1 (septin SHS1): part of, IPI PMID:12058072

GO term: Gin4 complex
A protein complex involved in septin ring formation during mitosis. In Saccharomyces cerevisiae it consists of BNI5, CDC3, CDC10, CDC11, CDC12, GIN4, NAP1 and SHS1. At least 2 GIN4 molecules are involved.
Identifier: GO:1990317
Synonyms: Gin4-septin complex
Parent terms: is a serine/threonine protein kinase complex; part of cellular bud neck septin ring
